Organism: Mus musculus
Source: Gene Ontology annotations
Aspect: molecular function
Evidence codes: IBA biological aspect of ancestor; IDA direct assay; IEA electronic annotation; ISO sequence orthology

Genes annotated directly (1):
- Hes1 (hes family bHLH transcription factor 1): enables, IDA PMID:10851137; IDA (has input Hes1) PMID:17681138; IBA; ISO; 1 more

GO term: N-box binding
Binding to an N-box, a DNA motif with the consensus sequence CACNAG that is found in the promoters of genes expressed preferentially at synapses.
Identifier: GO:0071820
Synonyms: N box binding; N-box promoter binding
Parent terms: is a RNA polymerase II cis-regulatory region sequence-specific DNA binding
